# isoprenoid biosynthetic process

Organism: Xenopus laevis
Source: Gene Ontology annotations
Aspect: biological process
Evidence codes: IEA electronic annotation

The chemical reactions and pathways resulting in the formation of an isoprenoid compound, isoprene (2-methylbuta-1,3-diene) or compounds containing or derived from linked isoprene (3-methyl-2-butenylene) residues.

Genes annotated directly: acts upstream of or within, IEA (17):
coq2.L, fdps.L, fdps.S, ggps1.L, ggps1.S, hmgcr.L, hmgcr.S, hmgcs1.L, hmgcs1.S, idi1.L, idi1.S, mvd.L, mvk.L, pdss1.L, pdss1.S, pdss2.L, pdss2.S

Further genes annotated to more specific terms (10):
- aldh1a2.L (aldehyde dehydrogenase 1 family member A2 L homeolog)
- aldh1a3.L (aldehyde dehydrogenase 1 family member A3 L homeolog)
- aldh1a3.S (aldehyde dehydrogenase 1 family member A3 S homeolog)
- dpm2.L (dolichyl-phosphate mannosyltransferase polypeptide 2, regulatory subunit L homeolog)
- dpm2.S (dolichyl-phosphate mannosyltransferase polypeptide 2, regulatory subunit S homeolog)
- lss.S (lanosterol synthase (2,3-oxidosqualene-lanosterol cyclase) S homeolog)
- ndufaf6.L (NADH:ubiquinone oxidoreductase complex assembly factor 6 L homeolog)
- pmvk.L (phosphomevalonate kinase L homeolog)
- rbp1.L (retinol binding protein 1 L homeolog)
- rbp1.S (retinol binding protein 1 S homeolog)

Identifier: GO:0008299
Synonyms: isoprenoid anabolism; isoprenoid biosynthesis; isoprenoid formation; isoprenoid synthesis
Parent terms: is a isoprenoid metabolic process; is a lipid biosynthetic process
Child terms with annotated genes: isopentenyl diphosphate biosynthetic process (3); terpenoid biosynthetic process (8); terpene biosynthetic process (1)
